# Canavan disease

Organism: Caenorhabditis elegans
Source: Alliance of Genome Resources disease annotations
Evidence codes: IEA electronic annotation

A leukodystrophy characterized by onset in early infancy, atonia of neck muscles, hypotonia, hyperextension of legs and flexion of arms, blindness, severe mental defect, megalocephaly, and death by 18 months on the average that has material basis in homozygous or compound heterozygous mutation in ASPA gene encoding aspartoacylase on chromosome 17p13.

Associated genes (2):
- sod-3 (Superoxide dismutase): implicated via orthology, IEA based on Sod2 (Mmu)
- sod-2 (Superoxide dismutase): implicated via orthology, IEA based on Sod2 (Mmu)

Identifier: DOID:3613
Synonyms: ACY2 deficiency; Aminoacylase 2 Deficiency; ASPA Deficiency; Aspartoacylase Deficiency; Aspartoacylase Deficiency Disease; ASP Deficiency
Parent terms: is a autosomal recessive disease; is a leukodystrophy; is a Nervous System Heredodegenerative Disorders
